TNS4
Homo sapiens, Harmonizome dataset Pathway Commons Protein-Protein Interactions

tensin 4.  (NCBI Entrez Gene Database, 84951)

Link: http://www.ncbi.nlm.nih.gov/gene/84951
Set type: interacting protein
Association: protein-protein associations from low-throughput or high-throughput protein-protein interaction data
Measurement: association by data aggregation

Genes (9):
SFN, CASP3, GAB1, ERBB3, EGFR, MET, AR, CBL, UBC
